Gene list: golgi transport vesicle coating
Species: Homo sapiens
Database: Harmonizome dataset GO Biological Process Annotations 2015
Description: The addition of specific coat proteins to Golgi membranes during the formation of transport vesicles. (Gene Ontology, GO_0048200)
Link: http://amigo.geneontology.org/amigo/term/GO:0048200
Set type: biological process

Genes (13):
ARCN1, ARF1, ARFGAP1, COPA, COPB1, COPB2, COPE, COPG1, COPZ1, GBF1, TMED10, TMED2, TMED9
